Gene list: PMC11952327-media-1.pdf-3-ENSG00000168348_INSM2
Species: Homo sapiens
Database: Harmonizome dataset Rummagene Transcription Factor Associations 2026
Study: PMC11952327
Set type: transcription factor
Association: gene-transcription factor associations from automated text-mining of biomedical literature
Measurement: association by text-mining

Genes (29):
- ABHD8 (abhydrolase domain containing 8)
- AKAP3 (A-kinase anchoring protein 3)
- ANKRD1 (ankyrin repeat domain 1)
- B4GAT1-DT (B4GAT1 divergent transcript)
- BNIPL (BCL2 interacting protein like)
- CDKN1A (cyclin dependent kinase inhibitor 1A)
- CHGA (chromogranin A)
- DTX3L (deltex E3 ubiquitin ligase 3L)
- FCGBP (Fc gamma binding protein)
- FERMT3 (FERM domain containing kindlin 3)
- FOXD4L3 (forkhead box D4 like 3)
- GRM2 (glutamate metabotropic receptor 2)
- H2BC12 (H2B clustered histone 12)
- H2BC26 (H2B clustered histone 26)
- H4C8 (H4 clustered histone 8)
- HSPA1B (heat shock protein family A (Hsp70) member 1B)
- KCNK12 (potassium two pore domain channel subfamily K member 12)
- KIAA1614 (KIAA1614)
- LRRN4CL (LRRN4 C-terminal like)
- MXD1 (MAX dimerization protein 1)
- PARD6A (par-6 family cell polarity regulator alpha)
- PSPN (persephin)
- RCBTB2 (RCC1 and BTB domain containing protein 2)
- RRH (retinal pigment epithelium-derived rhodopsin homolog)
- SERTAD1 (SERTA domain containing 1)
- SH2D3C (SH2 domain containing 3C)
- SYT4 (synaptotagmin 4)
- ZNF503 (zinc finger protein 503)
- ZNF547 (zinc finger protein 547)
